# fatty-acyl-CoA binding

Organism: Sus scrofa
Source: Gene Ontology annotations
Aspect: molecular function
Evidence codes: IBA biological aspect of ancestor; IEA electronic annotation

Binding to a fatty-acyl-CoA, any derivative of coenzyme A in which the sulfhydryl group is in thiolester linkage with a fatty acyl group.

Genes annotated directly (4):
- GCDH (glutaryl-CoA dehydrogenase): enables, IBA
- SOAT2 (sterol O-acyltransferase 2): enables, IBA; IEA
- SOAT1 (sterol O-acyltransferase 1): enables, IBA; IEA
- ACADVL (acyl-CoA dehydrogenase very long chain): enables, IBA

Genes annotated directly: enables, IEA; IBA (4):
- A0A8W4FAB6
- ACBD6 (acyl-CoA binding domain containing 6)
- ACBD7 (acyl-CoA binding domain containing 7)
- ACBD4 (acyl-CoA binding domain containing 4)

Genes annotated directly: enables, IEA (4):
- ACBD3 (acyl-CoA binding domain containing 3)
- ACBD5 (acyl-CoA binding domain containing 5)
- DBI (diazepam binding inhibitor, acyl-CoA binding protein)
- ECI2 (enoyl-CoA delta isomerase 2)

Further genes annotated to more specific terms (2):
PNPLA3, FABP1

Identifier: GO:0000062
Synonyms: fatty-acyl-coenzyme A binding
Parent terms: is a acyl-CoA binding; is a fatty acid derivative binding
Child terms with annotated genes: long-chain fatty acyl-CoA binding (2)
